Disease: Elsahy-Waters syndrome
Species: Mus musculus
Database: Alliance of Genome Resources disease annotations
Description: A syndrome that is characterized by brachycephaly, facial asymmetry, marked hypertelorism, proptosis, blepharochalasis, midface hypoplasia, broad nose with concave nasal ridge, and prognathism; radicular dentin dysplasia with consequent obliterated pulp chambers, apical translucent cysts, recurrent infections, and early loss of teeth; vertebral fusions, particularly at C2-C3; and moderate mental retardation.
Identifier: DOID:0080631
Synonyms: Brachioskeletogenital Syndrome; branchioskeletogenital syndrome; BSG syndrome; ESWS; hypospadias, hypertelorism, upper lid coloboma, and mixed-type hearing loss
Parent terms: is a bone development disease; is a syndrome
Evidence codes: IEA electronic annotation

Associated genes (1):
- Cdh11 (cadherin 11): implicated via orthology, IEA based on CDH11 (Hsa)
